Bin1 (bridging integrator 1)
Mus musculus, RegNetwork

Targets (4):
Atp6v1a Cav3 Ido1 Ywhab
